GO term: SLIK (SAGA-like) complex
Species: Sus scrofa
Database: Gene Ontology annotations
Description: A SAGA-type histone acetyltransferase complex that contains a smaller form of Spt7 (lacking the SPT8 binding region) than the fungal SAGA complex, and consequently lacks Spt8. The complex is involved in the yeast retrograde response pathway, which is important for gene expression changes during mitochondrial dysfunction.
Identifier: GO:0046695
Synonyms: SAGA (alt) complex; SALSA complex; SLIK/SALSA complex
Parent terms: is a SAGA-type complex
Aspect: cellular component
Evidence codes: IEA electronic annotation

Genes annotated directly (2):
- TAF6 (TATA-box binding protein associated factor 6): part of, IEA
- TAF6L (TATA-box binding protein associated factor 6 like): part of, IEA
